lipoate biosynthetic process
Escherichia coli K-12, Gene Ontology annotations

The chemical reactions and pathways resulting in the formation of lipoate, 1,2-dithiolane-3-pentanoate, the anion derived from lipoic acid.

Identifier: GO:0009107
Synonyms: lipoate anabolism; lipoate biosynthesis; lipoate formation; lipoate synthesis; lipoic acid anabolism; lipoic acid biosynthesis
Parent terms: is a fatty acid biosynthetic process; is a lipoate metabolic process; is a sulfur compound biosynthetic process
Aspect: biological process
Evidence codes: IEA electronic annotation; IMP mutant phenotype

Genes annotated directly (2):
- lipA (lipoyl synthase): acts upstream of or within, IMP PMID:8444795 | involved in, IEA
- lipB (lipoyl(octanoyl) transferase): acts upstream of or within, IMP PMID:8444795
